respiratory system
Xenopus laevis, Alliance of Genome Resources curated wild-type expression

Functional system which consists of structures involved in respiration (breathing).

Identifier: XAO:0000117
Parent terms: is a anatomical system

Genes expressed here (72):
- ahr.L (aryl hydrocarbon receptor L homeolog): (adult frog stage, RNA in situ) PMID:12893265
- ano1.L (anoctamin 1, calcium activated chloride channel L homeolog): (adult frog stage, RNA in situ) PMID:21521635
- ano2.L (anoctamin 2, calcium activated chloride channel L homeolog): (adult frog stage, RNA in situ) PMID:21521635
- app.L (amyloid beta precursor protein L homeolog): (NF stage 1 to 66, RNA in situ) PMID:11744158
- ar.L (androgen receptor L homeolog): (NF stage 35 and 36 to 66, RNA in situ) PMID:7690145; (NF stage 60, RNA in situ) PMID:7601302; 1 more
- atp1b2.S (ATPase, Na+/K+ transporting, beta 2 polypeptide S homeolog): (NF stage 39, RNA in situ) PMID:11686233; (NF stage 37 and 38, RNA in situ) PMID:11686233
- bmpr1a.S (bone morphogenetic protein receptor type 1A S homeolog): (NF stage 41 to 45, RNA in situ) PMID:17474120
- btf3.S (basic transcription factor 3 S homeolog): (NF stage 41 to 45, RNA in situ) PMID:17474120
- c3.L (complement C3 L homeolog): (NF stage 42, RNA in situ) PMID:18956346
- cav1.L (caveolin 1 L homeolog): (NF stage 41, RNA in situ) PMID:33020520
- cd93.S (CD93 molecule S homeolog): (NF stage 42, RNA in situ) PMID:18956346
- cers3.L (ceramide synthase 3 L homeolog): (NF stage 41 to 44, RNA in situ) PMID:17474120
- col4a5.S (collagen, type IV, alpha 5 S homeolog): (NF stage 41 to 42, RNA in situ) PMID:17474120
- ddx3x.L (DEAD-box helicase 3 X-linked L homeolog): (NF stage 41 to 42, RNA in situ) PMID:17474120
- desi2.L (desumoylating isopeptidase 2 L homeolog): (NF stage 41 to 42, RNA in situ) PMID:17474120
- eef1a1.L (eukaryotic translation elongation factor 1 alpha 1 L homeolog): (NF stage 66, RNA in situ) PMID:21722626
- etv1.S (ETS variant transcription factor 1 S homeolog): (NF stage 41 to 42, RNA in situ) PMID:17474120
- foxa1.L (forkhead box A1 L homeolog): (NF stage 42, RNA in situ) PMID:20568240
- foxa2.L (forkhead box A2 L homeolog): (NF stage 49, RNA in situ) PMID:25156440; (NF stage 46 to 47, RNA in situ) PMID:11335125; 4 more
- foxf2.L (forkhead box F2 L homeolog): (NF stage 43, RNA in situ) PMID:20336609
- fst.L (follistatin L homeolog): (NF stage 41 to 44, RNA in situ) PMID:17474120
- fzd7.L (frizzled class receptor 7 L homeolog): (NF stage 41 to 42, RNA in situ) PMID:17474120
- gata3.S (GATA binding protein 3 S homeolog): (NF stage 35 and 36, RNA in situ) PMID:18715948
- hdac1.S (histone deacetylase 1 S homeolog): (NF stage 41 to 42, RNA in situ) PMID:17474120
- hhex.L (hematopoietically expressed homeobox L homeolog): (NF stage 41 to 42, RNA in situ) PMID:11335125
- hmgn1.S (high mobility group nucleosome binding domain 1 S homeolog): (NF stage 41 to 45, RNA in situ) PMID:17474120
- iars1.S (isoleucyl-tRNA synthetase 1 S homeolog): (NF stage 41 to 42, RNA in situ) PMID:17474120
- id4.S (inhibitor of DNA binding 4, HLH protein S homeolog): (NF stage 41 to 42, RNA in situ) PMID:17474120
- impact.L (impact RWD domain protein L homeolog): (adult frog stage, RNA in situ) PMID:10066441
- irs1.L (insulin receptor substrate 1 L homeolog): (NF stage 40, RNA in situ) PMID:21574211
- klf6.L (KLF transcription factor 6 L homeolog): (NF stage 40, RNA in situ) PMID:26198170
- krt12.2.S (keratin 12, gene 2 S homeolog): (NF stage 40, RNA in situ) PMID:20941778
- lhx2.L (LIM homeobox 2 L homeolog): (NF stage 35 and 36, RNA in situ) PMID:26811386; (NF stage 37 and 38, RNA in situ) PMID:26811386; 1 more
- mafb.S (v-maf avian musculoaponeurotic fibrosarcoma oncogene homolog B S homeolog): (NF stage 41 to 44, RNA in situ) PMID:17474120
- map3k20.L (mitogen-activated protein kinase kinase kinase 20 L homeolog): (NF stage 37 and 38, RNA in situ) PMID:22764049; (NF stage 41, RNA in situ) PMID:22764049
- mapk1.S (mitogen-activated protein kinase 1 S homeolog): (NF stage 42, RNA in situ) PMID:25156440
- mecom.L (MDS1 and EVI1 complex locus L homeolog): (NF stage 37 and 38, RNA in situ) PMID:15905132
- myh3.S (myosin, heavy chain 3, skeletal muscle, embryonic S homeolog): (juvenile frog stage, RNA in situ) PMID:7556927; (NF stage 45 to 66, RNA in situ) PMID:1426643
- nkx2-1.L (NK2 homeobox 1 L homeolog): (NF stage 37 and 38, RNA in situ) PMID:22185339; (NF stage 37 and 38, RNA in situ) PMID:16172985; 23 more
- osr1.L (odd-skipped related transcription factor 1 L homeolog): (NF stage 35 and 36 to 37/38, RNA in situ) PMID:22791896
- pcsk5.S (proprotein convertase subtilisin/kexin type 5 S homeolog): (NF stage 35 and 36, RNA in situ) PMID:15844195
- pfkm.S (phosphofructokinase, muscle S homeolog): (NF stage 41 to 42, RNA in situ) PMID:17474120
- pkd1.L (polycystin 1, transient receptor potential channel interacting L homeolog): (NF stage 66, RNA in situ) PMID:15996834
- pmp22.L (peripheral myelin protein 22 L homeolog): (NF stage 40, RNA in situ) PMID:25616247
- prlr.L (prolactin receptor L homeolog): (NF stage 66, RNA in situ) PMID:10830440
- psen2.L (presenilin 2 L homeolog): (adult frog stage, RNA in situ) PMID:9070286
- ruvbl1.L (RuvB like AAA ATPase 1 L homeolog): (NF stage 43, RNA in situ) PMID:10842076
- ruvbl1.S (RuvB like AAA ATPase 1 S homeolog): (NF stage 43, RNA in situ) PMID:10842076
- sema6d.L (semaphorin 6D L homeolog): (NF stage 41 to 42, RNA in situ) PMID:17474120
- sephs1.L (selenophosphate synthetase 1 L homeolog): (NF stage 42 to 45, RNA in situ) PMID:17474120
- serbp1.S (SERPINE1 mRNA binding protein 1 S homeolog): (NF stage 42 to 45, RNA in situ) PMID:17474120
- serpinb10.L (serpin peptidase inhibitor, clade B (ovalbumin), member 10 L homeolog): (NF stage 41 to 42, RNA in situ) PMID:17474120
- sftpb.L (surfactant, pulmonary-associated protein B L homeolog): (NF stage 37 and 38 to 42, RNA in situ) PMID:24058167; (NF stage 37 and 38 to 40, RNA in situ) PMID:22185339; 3 more
- sftpc.L (surfactant, pulmonary-associated protein C L homeolog): (NF stage 35 and 36, RNA in situ) PMID:27320915; (NF stage 42, RNA in situ) PMID:30352852; 1 more
- sftpc.S (surfactant, pulmonary-associated protein C S homeolog): (NF stage 41 to 44, RNA in situ) PMID:16798105; (NF stage 33 and 34 to 35/36, RNA in situ) PMID:25156440; 14 more
- shh.L (sonic hedgehog L homeolog): (NF stage 29 and 30 to 32, RNA in situ) PMID:27320915; (NF stage 41, RNA in situ) PMID:20682360; 5 more
- six1.L (SIX homeobox 1 L homeolog): (NF stage 40 to 42, RNA in situ) PMID:10960794
- slc2a3.L (solute carrier family 2 member 3 L homeolog): (unspecified stage, RNA in situ) PMID:18492243
- slc6a14.2.L (solute carrier family 6 member 14, gene 2 L homeolog): (NF stage 41 to 45, RNA in situ) PMID:17474120
- sox2.L (SRY-box 2 L homeolog): (NF stage 59, RNA in situ) PMID:25156440; (NF stage 42, RNA in situ) PMID:25156440; 1 more
- sox9.S (SRY-box 9 S homeolog): (NF stage 40, RNA in situ) PMID:14584783; (NF stage 37 and 38, RNA in situ) PMID:29217200; 3 more
- tbx5.L (T-box 5 L homeolog): (NF stage 42, RNA in situ) PMID:30352852
- tcf21.L (transcription factor 21 L homeolog): (NF stage 66, RNA in situ) PMID:15744669
- thra.L (thyroid hormone receptor alpha L homeolog): (NF stage 52, RNA in situ) PMID:8812113
- usf1.S (upstream transcription factor 1 S homeolog): (NF stage 41 to 44, RNA in situ) PMID:17474120
- ventx2.L (VENT homeobox 2 gene 1 L homeolog): (NF stage 33 and 34, RNA in situ) PMID:8626010
- ventx2.S (VENT homeobox 2 gene 1 S homeolog): (NF stage 29 and 30, RNA in situ) PMID:10330491
- wif1.L (WNT inhibitory factor 1 L homeolog): (NF stage 22 to 28, RNA in situ) PMID:28432217
- wif1.S (WNT inhibitory factor 1 S homeolog): (NF stage 39, RNA in situ) PMID:20682360
- wnt5a.S (Wnt family member 5A S homeolog): (NF stage 41, RNA in situ) PMID:20682360; (NF stage 39, RNA in situ) PMID:20682360
- wnt6.S (Wnt family member 6 S homeolog): (NF stage 42, RNA in situ) PMID:18224714; (NF stage 40 to 42, RNA in situ) PMID:18224714
- wnt7b.L (Wnt family member 7B L homeolog): (NF stage 41 to 45, RNA in situ) PMID:20682360; (NF stage 37 and 38 to 39, RNA in situ) PMID:20682360
